Gene list: RH-41
Species: Homo sapiens
Database: Harmonizome dataset Sanger Dependency Map Cancer Cell Line Proteomics
Description: cell line derived from Rhabdomyosarcoma Tumour (Cell Model Passports, SIDM00426)
Link: https://cellmodelpassports.sanger.ac.uk/passports/SIDM00426
Set type: cell line
Association: gene-cell line associations by differential expression of genes across cell lines
Measurement: protein expression by mass spectrometry

Higher abundance (100):
- CCDC137 (coiled-coil domain containing 137)
- CPSF4 (cleavage and polyadenylation specific factor 4)
- UQCC1 (ubiquinol-cytochrome c reductase complex assembly factor 1)
- CCDC71 (coiled-coil domain containing 71)
- RPRD1B (regulation of nuclear pre-mRNA domain containing 1B)
- LMCD1 (LIM and cysteine rich domains 1)
- CDC34 (cell division cycle 34, ubiquitin conjugating enzyme)
- TRIM72 (tripartite motif containing 72)
- CDK6 (cyclin dependent kinase 6)
- TYMS (thymidylate synthetase)
- SKP2 (S-phase kinase associated protein 2)
- PGM5 (phosphoglucomutase 5)
- FLNC (filamin C)
- ARL3 (ARF like GTPase 3)
- CAMSAP2 (calmodulin regulated spectrin associated protein family member 2)
- ATG3 (autophagy related 3)
- SPATS2L (spermatogenesis associated serine rich 2 like)
- CKM (creatine kinase, M-type)
- PRKAR1A (protein kinase cAMP-dependent type I regulatory subunit alpha)
- PSPC1 (paraspeckle component 1)
- RBBP4 (RB binding protein 4, chromatin remodeling factor)
- NCK1 (NCK adaptor protein 1)
- PDLIM3 (PDZ and LIM domain 3)
- ASS1 (argininosuccinate synthase 1)
- RAE1 (ribonucleic acid export 1)
- RABEP1 (rabaptin, RAB GTPase binding effector protein 1)
- TTYH3 (tweety family member 3)
- PLD3 (phospholipase D family member 3)
- MASTL (microtubule associated serine/threonine kinase like)
- SLAIN2 (SLAIN family member 2)
- EHMT1 (euchromatic histone lysine methyltransferase 1)
- ANKS1B (ankyrin repeat and sterile alpha motif domain containing 1B)
- PXDN (peroxidasin)
- PLA2G15 (phospholipase A2 group XV)
- LOC102723897 (WASH complex subunit 1 pseudogene)
- TRIP12 (thyroid hormone receptor interactor 12)
- JAM3 (junctional adhesion molecule 3)
- CTBP2 (C-terminal binding protein 2)
- NES (nestin)
- NCOA6 (nuclear receptor coactivator 6)
- NUFIP2 (nuclear FMR1 interacting protein 2)
- COL1A2 (collagen type I alpha 2 chain)
- PRKCA (protein kinase C alpha)
- SYNE3 (spectrin repeat containing nuclear envelope family member 3)
- ARR3 (arrestin 3)
- POLR2B (RNA polymerase II subunit B)
- KCP (kielin cysteine rich BMP regulator)
- SUPT6H (SPT6 homolog, histone chaperone and transcription elongation factor)
- NKIRAS2 (NFKB inhibitor interacting Ras like 2)
- KNTC1 (kinetochore associated 1)
- STAU1 (staufen double-stranded RNA binding protein 1)
- SCUBE1 (signal peptide, CUB domain and EGF like domain containing 1)
- VIS1 (viral integration site 1)
- CNOT2 (CCR4-NOT transcription complex subunit 2)
- SCAF4 (SR-related CTD associated factor 4)
- QKI (QKI, KH domain containing RNA binding)
- BDH2 (3-hydroxybutyrate dehydrogenase 2)
- UBTF (upstream binding transcription factor)
- ATG9A (autophagy related 9A)
- DBN1 (drebrin 1)
- NCOR2 (nuclear receptor corepressor 2)
- CAP2 (cyclase associated actin cytoskeleton regulatory protein 2)
- SMARCD3 (SWI/SNF related BAF chromatin remodeling complex subunit D3)
- KRT78 (keratin 78)
- TRMT5 (tRNA methyltransferase 5)
- OSBPL9 (oxysterol binding protein like 9)
- ADAM10 (ADAM metallopeptidase domain 10)
- DNMT3A (DNA methyltransferase 3 alpha)
- DDX42 (DEAD-box helicase 42)
- SH3GLB1 (SH3 domain containing GRB2 like, endophilin B1)
- RAVER2 (ribonucleoprotein, PTB binding 2)
- EIF4E2 (eukaryotic translation initiation factor 4E family member 2)
- ISOC1 (isochorismatase domain containing 1)
- NGFR (nerve growth factor receptor)
- CREBBP (CREB binding lysine acetyltransferase)
- SACK1H (scaffolding CK1 anchoring protein H)
- ARHGEF2 (Rho/Rac guanine nucleotide exchange factor 2)
- ARRB1 (arrestin beta 1)
- CDK2 (cyclin dependent kinase 2)
- AAMP (angio associated migratory cell protein)
- RNF20 (ring finger protein 20)
- TLN2 (talin 2)
- CADM2 (cell adhesion molecule 2)
- RBMXL1 (RBMX like 1)
- CCAR2 (cell cycle and apoptosis regulator 2)
- SMCHD1 (structural maintenance of chromosomes flexible hinge domain containing 1)
- LSM14B (LSM family member 14B)
- UBE2C (ubiquitin conjugating enzyme E2 C)
- CCNT1 (cyclin T1)
- CGGBP1 (CGG triplet repeat binding protein 1)
- MORF4L1 (mortality factor 4 like 1)
- CSTF2T (cleavage stimulation factor subunit 2 tau variant)
- CASP7 (caspase 7)
- BIN1 (bridging integrator 1)
- CHMP2B (charged multivesicular body protein 2B)
- NCOA5 (nuclear receptor coactivator 5)
- YES1 (YES proto-oncogene 1, Src family tyrosine kinase)
- CCNB1 (cyclin B1)
- TP53I3 (tumor protein p53 inducible protein 3)
- MYL6B (myosin light chain 6B)

Lower abundance (96):
- ACAD9 (acyl-CoA dehydrogenase family member 9)
- ACAP2 (ArfGAP with coiled-coil, ankyrin repeat and PH domains 2)
- ACSL4 (acyl-CoA synthetase long chain family member 4)
- ADAR (adenosine deaminase RNA specific)
- ANKRD28 (ankyrin repeat domain 28)
- ATAD1 (ATPase family AAA domain containing 1)
- ATXN3 (ataxin 3)
- BAG2 (BAG cochaperone 2)
- BCL2L1 (BCL2 like 1)
- BOLA1 (bolA family member 1)
- CBLB (Cbl proto-oncogene B)
- CCDC22 (CCC complex scaffolding subunit CCDC22)
- CD2AP (CD2 associated protein)
- CD300A (CD300a molecule)
- CHD1L (chromodomain helicase DNA binding protein 1 like)
- CHEK2 (checkpoint kinase 2)
- CLPB (ClpB family mitochondrial disaggregase)
- CLPP (caseinolytic mitochondrial matrix peptidase proteolytic subunit)
- CLTB (clathrin light chain B)
- DDX41 (DEAD-box helicase 41)
- DNASE2 (deoxyribonuclease 2, lysosomal)
- DUS2 (dihydrouridine synthase 2)
- EFL1 (elongation factor like GTPase 1)
- EGLN1 (egl-9 family hypoxia inducible factor 1)
- EMC4 (ER membrane protein complex subunit 4)
- EMC6 (ER membrane protein complex subunit 6)
- ETFDH (electron transfer flavoprotein dehydrogenase)
- EVC2 (EvC ciliary complex subunit 2)
- FOXC2 (forkhead box C2)
- GALM (galactose mutarotase)
- GMDS (GDP-mannose 4,6-dehydratase)
- GNB1 (G protein subunit beta 1)
- GOLGA1 (golgin A1)
- H2AC3P (H2A clustered histone 3, pseudogene)
- HLA-A (major histocompatibility complex, class I, A)
- INPP1 (inositol polyphosphate-1-phosphatase)
- ISCA2 (iron-sulfur cluster assembly 2)
- KIF16B (kinesin family member 16B)
- LARP4B (La ribonucleoprotein 4B)
- LRSAM1 (leucine rich repeat and sterile alpha motif containing 1)
- LYPLA1 (lysophospholipase 1)
- MBLAC2 (metallo-beta-lactamase domain containing 2)
- MECR (mitochondrial trans-2-enoyl-CoA reductase)
- MFF (mitochondrial fission factor)
- MGST2 (microsomal glutathione S-transferase 2)
- MSRB3 (methionine sulfoxide reductase B3)
- MZT2A (mitotic spindle organizing protein 2A)
- NAGA (alpha-N-acetylgalactosaminidase)
- NDUFAF3 (NADH:ubiquinone oxidoreductase complex assembly factor 3)
- NDUFS2 (NADH:ubiquinone oxidoreductase core subunit S2)
- NDUFS8 (NADH:ubiquinone oxidoreductase core subunit S8)
- PAH (phenylalanine hydroxylase)
- PDE3A (phosphodiesterase 3A)
- PFKP (phosphofructokinase, platelet)
- PGPEP1 (pyroglutamyl-peptidase I)
- PIAS1 (protein inhibitor of activated STAT 1)
- PLP2 (proteolipid protein 2)
- PPP1R12BP1 (protein phosphatase 1 regulatory subunit 12B pseudogene 1)
- PRDX2 (peroxiredoxin 2)
- PREB (prolactin regulatory element binding)
- PSMG3 (proteasome assembly chaperone 3)
- PTGR2 (prostaglandin reductase 2)
- PTPN13 (protein tyrosine phosphatase non-receptor type 13)
- RABGEF1 (RAB guanine nucleotide exchange factor 1)
- RBPMS (RNA binding protein, mRNA processing factor)
- RPS6KA4 (ribosomal protein S6 kinase A4)
- RPS6KB1 (ribosomal protein S6 kinase B1)
- RSU1 (Ras suppressor protein 1)
- RTN3 (reticulon 3)
- SACK1D (scaffolding CK1 anchoring protein D)
- SACM1L (SAC1 like phosphatidylinositide phosphatase)
- SASH3 (SAM and SH3 domain containing 3)
- SEC23B (SEC23 homolog B, COPII component)
- SEMA3D (semaphorin 3D)
- SENP3 (SUMO specific peptidase 3)
- SETDB1 (SET domain bifurcated histone lysine methyltransferase 1)
- SHC1 (SHC adaptor protein 1)
- SLC25A1 (solute carrier family 25 member 1)
- SLC25A5 (solute carrier family 25 member 5)
- SMAP2 (small ArfGAP2)
- SNTA1 (syntrophin alpha 1)
- SPAG7 (sperm associated antigen 7)
- SPECC1L (sperm antigen with calponin homology and coiled-coil domains 1 like)
- SPG7 (SPG7 matrix AAA peptidase subunit, paraplegin)
- SYT11 (synaptotagmin 11)
- TDRKH (tudor and KH domain containing)
- TJP2 (tight junction protein 2)
- TOR3A (torsin family 3 member A)
- TRIM25 (tripartite motif containing 25)
- UBXN6 (UBX domain protein 6)
- UCP1 (uncoupling protein 1)
- VPS18 (VPS18 core subunit of CORVET and HOPS complexes)
- VWA8 (von Willebrand factor A domain containing 8)
- ZC3HAV1 (zinc finger CCCH-type containing, antiviral 1)
- ZFPL1 (zinc finger protein like 1)
- ZKSCAN2 (zinc finger with KRAB and SCAN domains 2)
